GO term: (S)-2-hydroxy-acid oxidase activity
Species: Aspergillus nidulans FGSC A4
Database: Gene Ontology annotations
Description: Catalysis of the reaction: (S)-2-hydroxy-acid + O2 = 2-oxo acid + H2O2.
Identifier: GO:0003973
Parent terms: is a oxidoreductase activity, acting on the CH-OH group of donors, oxygen as acceptor
Aspect: molecular function
Evidence codes: IBA biological aspect of ancestor

Genes annotated directly: enables, IBA (10):
ANIA_02590 ANIA_03901 ANIA_04421 ANIA_04424 ANIA_05146 ANIA_07055 ANIA_07984 ANIA_08587 ANIA_08744 ANIA_09014
